mitochondrial trifunctional protein deficiency 2
Rattus norvegicus, Rat Genome Database disease ontology annotations

A mitochondrial trifunctional protein deficiency that has material basis in homozygous or compound heterozygous mutation in the HADHB gene the beta subunit of the mitochondrial trifunctional protein, on chromosome 2p23.3.

Identifier: DOID:0060999
Synonyms: MTPD2; trifunctional protein deficiency, type 2
Parent terms: is a mitochondrial trifunctional protein deficiency
Evidence codes: ISO sequence orthology

Genes annotated directly (1):
- Hadhb (hydroxyacyl-CoA dehydrogenase trifunctional multienzyme complex subunit beta): ISO from OMIM; ISO from ClinVar PMID:12754706
